Steroid Hormone Precursor Biosynthesis WP5277
Homo sapiens, Enrichr library WikiPathway 2023 Human

Set type: genes taking part in a curated pathway
Resource: https://www.wikipathways.org/

Genes (9):
- SRD5A1 (steroid 5 alpha-reductase 1)
- HSD3B1 (hydroxy-delta-5-steroid dehydrogenase, 3 beta- and steroid delta-isomerase 1)
- CYP17A1 (cytochrome P450 family 17 subfamily A member 1)
- AKR1D1 (aldo-keto reductase family 1 member D1)
- AKR1C1 (aldo-keto reductase family 1 member C1)
- HSD3B2 (hydroxy-delta-5-steroid dehydrogenase, 3 beta- and steroid delta-isomerase 2)
- CYP11A1 (cytochrome P450 family 11 subfamily A member 1)
- CYP21A2 (cytochrome P450 family 21 subfamily A member 2)
- SRD5A2 (steroid 5 alpha-reductase 2)
